Relations of Homo sapiens POTEH in curated interaction databases, through Pathway Commons

POTEH interacts with MME (IntAct) [PMID 17342744]; POTEG (BioGRID) [PMID 33961781].